# vision/eye phenotype

Organism: Mus musculus (genes given as human orthologs)
Source: Harmonizome dataset MPO Gene-Phenotype Associations
Set type: phenotype
Association: gene-phenotype associations from phenotyping studies of knockout mice
Measurement: association by various assays depending on phenotype

Genes (1048):
SP1, SOX1, ATP11A, RPL24, ADAM15, HECTD1, XPA, CAMP, BMP4, CLN6, EGLN3, MAP3K14, CPLX3, FZD4, ENPP1, BBS2, TP53BP2, MYF6, RUNDC1, AGTPBP1, RDH10, GJE1, RDH5, TCF7, ANPEP,
CLCN3, TREX1, VAV2, FOXC2, PCSK6, CTNS, DST, CHD2, DBH, PDE6B, BMPR1B, PDGFB, RHOJ, COL4A5, MYH9, IDS, MAB21L2, PTPN11, FAM151B, SLC4A7, CDKL5, FGFR2, DSG3, CASP6, CSK,
ARHGAP35, PER2, MBD4, BEST1, NEUROD1, NOG, GDF11, NPHP1, NGFR, PHOX2B, HPS5, TGFA, RAB29, SIX6, COL18A1, MIP, PDCD1, FAM20B, RPS7, GDF2, COL4A2, PLCB4, SGSH, ARVCF, FAM20C,
GABRR1, CACNB4, MCOLN1, FOXL2, HSF4, GUCY2F, PRPH2, GNAT1, RHO, FRS2, RDH13, KMT2C, ATOH7, KIDINS220, ADAMTS9, GSTA3, SATB1, UNC13B, LUZP1, PRPF3, NR2E1, IKZF2, PLA2G6, EPAS1, SAV1,
FGF11, SMAD2, APAF1, KL, DGKD, DSCAM, PFAS, VANGL2, SRC, TULP3, GRHL3, ERCC8, AADAT, NOS1AP, C1orf198, DLG1, MMP14, FOXP3, GPR143, ABL1, ABCA5, HPS4, CBS, BRD4, HAPLN2,
RELA, HOXC13, B9D1, CEP290, MSX1, MYSM1, PLG, PCBD1, TP63, CTSD, EPHA2, TIMP3, SLC17A5, HHAT, BBS12, SOD1, CD44, EDARADD, RND3, CDH13, KDM8, CEP41, ABCD1, THRB, RAB38,
PDGFRB, TRAF6, KIF7, ALDH18A1, ATXN7, IFNAR1, ERRFI1, PPP1R13L, ITGB4, PHF20, EGFL7, NCAPH, EPB41L5, FGF9, NKIRAS2, NTRK2, RELN, CFTR, PIAS2, MUC5AC, AIRE, FOXD1, XRCC5, CDC14B, ALCAM,
LPAR1, PTPN13, GRHL2, KAT14, CTSH, IFT122, MFRP, PTPRF, BLOC1S6, CFAP36, RHOB, MPP4, YDJC, DNM2, RPGR, COL1A1, ZNF182, TCF4, IFT172, ATP8A2, LARGE1, DAG1, NDP, SLC38A10, MMP2,
BCL11B, RAG1, CISD2, NDRG1, FES, INS, PDGFC, CRHR1, RORB, MAPT, GLRX2, SOX11, LGR4, CRIPTO, TSHR, FAT1, RAD23B, ERC2, DNASE1L2, PTPN2, LAMC1, THBS1, OAT, SIRT1, LUM,
FABP3, NKX6-2, PLXNA4, NID1, PTPN14, NMNAT2, CTNNBIP1, AGPS, SLX4, MTERF4, RP1L1, PEX3, CLN8, ALX3, NEB, VSX1, INHBA, SIRT6, MBNL1, TCF7L1, GPHN, NCSTN, IFNG, NRTN, CRB1,
GRK1, VAX1, LYST, GRID2, BHLHE23, RGS9BP, KIF14, KMT2E, LEPR, SMO, FH, NHS, OTX1, DSTN, LMX1B, TLR4, HES1, BIN3, MAF, FOXG1, PRIMPOL, CACNA2D4, BNC1, PMEL, DPT,
ATMIN, ROR2, ITGB1BP1, COL8A1, PPIA, ARTN, BUB1B, IRX5, AXIN2, PRSS56, NTRK3, TRIM2, TICAM1, NUBP1, FRAS1, ROCK2, ZIC5, KAT6B, MIB2, UCP1, ITGB5, LAMA1, PFDN5, HS2ST1, FOXN4,
CD28, FBXO47, EHD1, ICAM1, ERCC6, MYO7A, PLXNA2, TFAM, WDR19, SOX2, GRIP1, CCR5, LRAT, POMGNT1, SLC45A2, NDUFS4, ANKRD11, IL4, SLC1A1, ASIC2, FBLN1, ALDH16A1, CECR2, GPR161, CPLX4,
CCDC88A, COL5A2, LAMC3, ECE1, OPN1LW, ABI2, COL2A1, PHYKPL, CCR2, NOS2, PARL, PGF, SFRP2, LRP5, BLOC1S4, CD46, GPR34, PXDN, RGN, MMP9, PIK3C3, SEMA5B, PROM1, CASQ2, CHRM3,
COL4A3, NTN4, MARCKS, BTD, CHRNA9, NXNL2, MAB21L1, CCL13, FLNA, MYBBP1A, PROX1, RBP3, TFB1M, EGFLAM, SRSF4, CLEC16A, APOE, PEX7, PRKCH, GNAT2, KLKB1, HSD17B4, FANCI, ZNF106, C1QTNF5,
SYNE1, NECTIN3, CRKL, ASCC3, NPHP4, ADGRV1, OPA3, DKK1, NR2E3, FASLG, POR, CITED2, CLDN11, SLC30A8, TMEM107, ANGPTL4, NOTCH2, CSNK2A1, TDRD7, H2AX, HYAL2, HEXA, GPNMB, AHCYL1, GUCY2D,
RPGRIP1, MERTK, NRG1, SORT1, LBR, NTRK1, CERKL, PPT1, SOS1, GSK3A, LAMB2, LIMK2, GJD2, PSAP, FKRP, SH3BP2, CSTB, ADGRF5, RUFY2, PLAG1, DNASE2B, RTBDN, PSIP1, SCD, GAP43,
NFIB, SPARC, SHARPIN, BFSP2, NRL, RETREG3, PGAP1, TRPC3, LDLR, CRYGS, TTC8, SOD2, APLN, SERF1A, HS6ST1, NRP1, MKS1, CHST6, RBP4, STAMBP, MYO10, KCNA1, AHI1, SLC35F6, RDH11,
ARL3, ERCC2, ASIC3, GFRA2, MEGF10, TRPC7, NSDHL, CHM, RXRA, ZNF175, RGS11, PITX2, MITF, TBX10, C3, CX3CR1, RGPD1, NMNAT1, SV2B, IL10, GRIN3A, MAL, SEMA3E, GGT1, CCN3,
PATL2, MARCHF5, ELOVL4, BRAF, DDR2, CSF1, RARB, PAX6, DNAH11, PLAT, CYP26B1, SLC4A4, SLC30A4, NAV2, CDKN2A, DMD, FOXP2, HSPG2, GALNS, ADRB2, XBP1, GNGT1, CDHR1, SCRIB, ATF2,
GRM1, HHEX, JMJD6, XPC, GPR179, SMARCA4, DPH1, CYP7A1, ASPA, SELENOF, DNMT3B, CRYBA1, SOCS1, TWSG1, OSTM1, PLIN2, CNGB3, DCBLD2, TBX15, TTPA, IL18, CDKN1B, DOT1L, SERPINF1, GPX1,
CLN3, SELP, PITX3, TCOF1, VSX2, P4HTM, CRIM1, FAT3, CFH, CRYBA2, USP42, RNF169, PHC1, CCDC66, GJA10, TMEM231, RBP1, RDH8, RS1, MTA1, SMG1, RRAS2, TP73, TFAP2A, MAPK8IP3,
SFN, DYNLL1, PLTP, CXCR2, PDE6C, NIPBL, TCTN2, NR1D2, CPAP, CHUK, AIFM1, CRX, PRDX6, SLC4A11, TYRP1, MSX2, GLRX, ADORA3, CRB2, PIK3CG, SFTPC, TBC1D20, PLAU, PLP1, MYOC,
CRYGC, CCND1, NFATC3, ACVR2A, POLG2, PRLR, MAP3K1, CFL1, CLK1, LMO7, POU4F2, PLK2, FMOD, CASP3, TUB, GSR, CD320, LIF, DLK1, RERE, F3, ROCK1, IL6ST, ADORA2A, HMX1,
RGS9, CROCC, CRYGA, MYO6, BBS5, CNTNAP1, DSG1, FOXA2, NOTCH1, RAF1, NCOA6, ASXL1, PRDM4, SLC24A5, SLC20A2, CPOX, ADK, SLC17A7, GUCY1A1, CLCN2, MYD88, CHTOP, HPS6, USH1C, NOSTRIN,
GAB1, BCAR3, EGR3, RPE65, B9D2, CDH23, FBXO11, KLHL20, RARA, SORD, HPS3, CNGB1, OCA2, PANK2, PEX1, RYK, SH3PXD2B, LEP, RYBP, PDPK1, PRPF8, PIN1, OTX2, ARL6, ACER1,
ATP1B2, ABCC6, SIX1, ARHGAP25, VAX2, FAS, TSFM, DDX55, SNX17, DNAJC5, KDM2B, SPNS2, CCR7, SLC16A8, GLI3, SETD4, CEBPE, SCN1B, BARHL2, GUCA1B, WHRN, NFIX, KDM4C, UBE3B, AGAP1,
ID3, ALKBH1, SCN8A, PTF1A, MPI, PPARG, ITGB1, LPCAT1, TYR, ALDH1A3, POU2F1, BBIP1, MAP1B, RGR, FST, LEF1, KIT, NPC1, CHRNB2, OVOL2, PDE6G, OPN4, PTK7, ANK2, SMOC1,
NXN, IFT140, SSTR1, BLOC1S3, SEMA4A, GNAO1, KLHDC2, IL6, BMPER, IRX6, MYCN, FOXF2, TBC1D32, PRNP, PRMT3, BBS4, ZEB1, BSN, BMAL1, ZFP36, GLRA1, TRAPPC6A, KAT2A, ZNF274, GAS1,
TGFB1, GDF6, RD3, MCPH1, AP3D1, LRIG1, PYGO2, ELMOD1, OGN, ATOX1, TKT, FREM2, FGF10, TGFB2, NYX, ANGPT2, ALDH3A2, CDO1, RB1, SPI1, E2F1, EFEMP1, GFRA3, MEIS1, FHL1,
SAXO6, B4GALNT3, CNBP, MARCKSL1, RGS7, FOXC1, ITGA6, DRD1, IFT88, DSCAML1, SPTBN4, VLDLR, AFF1, OPA1, STAT1, SLC39A4, PDE6A, TSPAN12, PIGN, ZRANB2, FKBP8, CTSV, TRPC4AP, ARSB, PRKCZ,
SLC1A3, TTLL4, KITLG, SIX3, MFSD8, CD36, CHRNA3, PIK3CA, FBXO7, BBS1, NXNL1, CLIC4, KDM4D, PAX2, LTBP3, MAN2B1, SLC12A6, SETMAR, FA2H, CRYAA, NRCAM, RARG, CLCN7, UNC119, ALX4,
NDST1, NCDN, SLC40A1, SLC4A3, KDM4B, OSR2, SKI, SEMA6A, EGR1, DCTN5, SNAP25, KXD1, CDKN1C, NOS3, PTCH1, HMGB1, CHD7, FANCA, IDNK, ARHGEF15, JMJD1C, ACT, PEDS1, NF1, RLBP1,
GSX1, NSUN2, SAG, GLRA3, RAX, GLCE, PRPF31, EDAR, CELSR1, RCVRN, LRP2, CRYGB, GJA1, NFKBIZ, FANCD2, MT-ND6, SFRP1, SNIP1, PANX1, TMC1, SOAT1, GRM6, HPS1, HIP1, DCC,
JAG1, DPP9, FGFR3, CRYGD, HES5, GPR37L1, LFNG, BHLHE22, NCAM1, SNAI2, RAB23, NRARP, EYA1, DKK2, AIPL1, ACTN4, CRYAB, ACHE, NGF, ZNRF3, LMO4, GUCA1A, DDC, ANKRD12, HOXA5,
GTF2IRD1, EP300, KRT14, TMEM79, VEGFA, MTHFR, ACTA1, PTGS2, ALX1, TENM2, WDPCP, SREBF2, GNPAT, MC5R, DLL4, MKKS, CASK, GJA8, CLN5, EDNRB, TRAF3IP2, HR, SELE, IFT54, VPS33A,
SECISBP2, PHACTR4, FUZ, ROM1, RUNX2, CC2D2A, MED1, FYN, ATF4, DCT, TOM1L2, HESX1, PDC, SHH, CABP4, ELP1, CDK5RAP2, DISP1, SLC9A8, DHRS3, NEU1, DSC1, CTNNB1, CASR, RP1,
AHR, EGR2, NECTIN1, RDH12, VEGFB, CYP1B1, DDIT4, LHX2, KERA, PAH, SSTR2, KRT12, ATRAID, KRT4, TWIST2, ATP8A1, FSCN2, LCA5, INPP5E, SDHC, FGFR1, DPY19L3, CRYBB2, NAGLU, FIGN,
SLC39A13, SIX5, ABCA4, COL8A2, IGF2, SCYL1, TMC8, ORAI1, ARID1A, MEGF11, INTU, IDUA, COL4A1, DOCK5, BFSP1, GNB3, CNGA3, ARHGEF4, LMNA, BLOC1S5, FOLR1, FOXN1, BRD1, ELK4, ADAM17,
NOS1, CLSTN1, OPTC, CP, ZIC3, FREM1, CACNA1F, PRKAB1, DYNC2H1, SEC24B, L1CAM, FLT1, TP53, ASNS, PKNOX1, MYH10, KCNJ10, TRIM45, GNPTAB, INHBB, MMP7, LIM2, IFT57, ACTA2, AQP4,
AGL, DRD4, NAT1, BARX2, JUN, TRPC6, ALMS1, AP3B1, TULP1, STRA6, EGFR, FAM117B, MRPL10, BCL2, EMID1, XXYLT1, EDA, BMP7, DAB1, DTNBP1, LHFPL2, TRPM1, FOXE3, KIFAP3, LRP6,
WNT7B, HOXB2, EXT1, GMNN, OPN1SW, USH2A, EPHB2, SLC6A6, MAGED1, SERPINC1, CHSY1, ITGB3, NPM1, FOS, MYF5, PRDM16, XCL1, RPGRIP1L, BEST2, ITGB2, EPHB1, CYB561, UCHL3

Link: http://www.informatics.jax.org/searches/Phat.cgi?id=MP:0005391
